regulation of non-canonical NF-kappaB signal transduction
Homo sapiens, Harmonizome dataset GO Biological Process Annotations 2025

Link: http://amigo.geneontology.org/amigo/term/GO:1901222
Set type: biological process
Association: gene-biological process associations from curated gene annotations
Measurement: association by literature curation

Genes (78):
- CD27 (CD27 molecule)
- NR3C2 (nuclear receptor subfamily 3 group C member 2)
- TRIM56 (tripartite motif containing 56)
- VCP (valosin containing protein)
- PDCD4 (programmed cell death 4)
- TLR3 (toll like receptor 3)
- MKRN2 (makorin ring finger protein 2)
- ADGRG3 (adhesion G protein-coupled receptor G3)
- PYCARD (PYD and CARD domain containing)
- TRIM55 (tripartite motif containing 55)
- TCIM (transcriptional and immune response regulator)
- C1QTNF4 (C1q and TNF related 4)
- LRRC19 (leucine rich repeat containing 19)
- RPS3 (ribosomal protein S3)
- DLG1 (discs large MAGUK scaffold protein 1)
- IL12B (interleukin 12B)
- TRIM26 (tripartite motif containing 26)
- UACA (uveal autoantigen with coiled-coil domains and ankyrin repeats)
- LGALS9 (galectin 9)
- SPI1 (Spi-1 proto-oncogene)
- ADIPOR1 (adiponectin receptor 1)
- CPNE1 (copine 1)
- HDAC7 (histone deacetylase 7)
- IFI35 (interferon induced protein 35)
- CCL19 (C-C motif chemokine ligand 19)
- TLR4 (toll like receptor 4)
- ADISSP (adipose secreted signaling protein)
- PTPN22 (protein tyrosine phosphatase non-receptor type 22)
- PHB2 (prohibitin 2)
- NLRP3 (NLR family pyrin domain containing 3)
- MAP3K7 (mitogen-activated protein kinase kinase kinase 7)
- PPM1B (protein phosphatase, Mg2+/Mn2+ dependent 1B)
- NLRP12 (NLR family pyrin domain containing 12)
- DDX3X (DEAD-box helicase 3 X-linked)
- NOD2 (nucleotide binding oligomerization domain containing 2)
- NLRP2 (NLR family pyrin domain containing 2)
- APP (amyloid beta precursor protein)
- ZNF268 (zinc finger protein 268)
- IL1B (interleukin 1 beta)
- TLR7 (toll like receptor 7)
- TLR2 (toll like receptor 2)
- TNF (tumor necrosis factor)
- PTP4A3 (protein tyrosine phosphatase 4A3)
- ZC3H12A (zinc finger CCCH-type containing 12A)
- NLRC3 (NLR family CARD domain containing 3)
- TRIM60 (tripartite motif containing 60)
- ACTN4 (actinin alpha 4)
- EZR (ezrin)
- CCN3 (cellular communication network factor 3)
- TLR9 (toll like receptor 9)
- TRIP6 (thyroid hormone receptor interactor 6)
- LAPTM5 (lysosomal protein transmembrane 5)
- NMI (N-myc and STAT interactor)
- EDA (ectodysplasin A)
- NOD1 (nucleotide binding oligomerization domain containing 1)
- IL23A (interleukin 23 subunit alpha)
- BMP7 (bone morphogenetic protein 7)
- AGER (advanced glycosylation end-product specific receptor)
- BCL3 (BCL3 transcription coactivator)
- EIF2AK2 (eukaryotic translation initiation factor 2 alpha kinase 2)
- RTKN2 (rhotekin 2)
- PYDC2 (pyrin domain containing 2)
- RELA (RELA proto-oncogene, NF-kB subunit)
- TRIM44 (TRIM family member 44)
- SASH1 (SAM and SH3 domain containing 1)
- TRIM15 (tripartite motif containing 15)
- TRIM40 (tripartite motif containing 40)
- RHOA (ras homolog family member A)
- PPM1A (protein phosphatase, Mg2+/Mn2+ dependent 1A)
- SPHK1 (sphingosine kinase 1)
- CYLD (CYLD lysine 63 deubiquitinase)
- PHB1 (prohibitin 1)
- TNFSF14 (TNF superfamily member 14)
- RASSF2 (Ras association domain family member 2)
- TRIM6-TRIM34 (TRIM6-TRIM34 readthrough)
- TERF2IP (TERF2 interacting protein)
- C1QTNF3 (C1q and TNF related 3)
- CD86 (CD86 molecule)
